Organism: Mus musculus
Source: Gene Ontology annotations
Aspect: biological process
Evidence codes: IEA electronic annotation; ISO sequence orthology; ISS sequence or structural similarity

Genes annotated directly (1):
- Zfp653 (zinc finger protein 653): involved in, IEA; ISO; ISS PMID:12920234

GO term: extracellular negative regulation of signal transduction
Any negative regulation of signal transduction that takes place in extracellular region.
Identifier: GO:1900116
Synonyms: down regulation of signal transduction in extracellular region; down-regulation of signal transduction in extracellular region; downregulation of signal transduction in extracellular region; negative regulation of signaling pathway in extracellular region; negative regulation of signalling pathway in extracellular region
Parent terms: is a negative regulation of signal transduction; is a extracellular regulation of signal transduction
